Organism: Gallus gallus
Source: Gene Ontology annotations
Aspect: biological process
Evidence codes: IBA biological aspect of ancestor; IEA electronic annotation

Genes annotated directly (1):
- ZAP1 (zinc finger antiviral protein 1): involved in, IBA

Genes annotated directly: involved in, IEA (4):
ANKRD17, DDX60, DHX58, PUM2

GO term: positive regulation of RIG-I signaling pathway
Any process that activates or increases the frequency, rate or extent of RIG-I signaling pathway.
Identifier: GO:1900246
Synonyms: positive regulation of DDX58 signaling pathway; positive regulation of retinoic acid inducible gene I signaling pathway; positive regulation of RIG-I signalling pathway; up regulation of DDX58 signaling pathway; up regulation of retinoic acid inducible gene I signaling pathway; up regulation of RIG-I signaling pathway
Parent terms: is a regulation of RIG-I signaling pathway; is a positive regulation of pattern recognition receptor signaling pathway; is a positive regulation of intracellular signal transduction
Regulates: positively regulates RIG-I signaling pathway
